thin ascending limb of medulla
Mus musculus, Alliance of Genome Resources curated wild-type expression

Identifier: EMAPA:35861
Parent terms: part of renal medulla
Aspect: anatomical structure

Genes expressed here (3):
- Dstyk (dual serine/threonine and tyrosine protein kinase): (TS28, immunohistochemistry) PMID:23862974
- Spp1 (secreted phosphoprotein 1): (TS28, RNA in situ) PMID:18618131
- Umod (uromodulin): (TS28, immunohistochemistry) PMID:18618131; (TS28, RNA in situ) PMID:18618131
